microRNA set: negative regulation of interleukin-13 production (GO:0032696)
Species: Rattus norvegicus
Database: miEAA, GO Annotations indirect mature

microRNAs (1):
rno-miR-210-5p
